ZFP57 (ZFP57 zinc finger protein)
Homo sapiens, ChEA3 tissue library, cervix

Content: genes co-expressed with the factor in samples of this tissue

Co-expressed genes (300):
CHIAP1 HPRT1P3 RP11-23B5.2 RP11-107G24.3 RP11-510M2.4 RP11-351I24.3 AP000351.13 RP5-972B16.2 CRYGC AP000344.4 AC012078.2 KRT18P58 RP11-7G12.2 AC006355.3 DGAT2L7P ATOH1 CICP17 RPSAP22 SPANXB1 RP11-655M14.14 API5P1 BRI3P1 GAPDHP16 MT-ND1 XXCOS-LUCA11.5
SERBP1P6 RP11-670E13.3 AC091180.1 SPEM2 RP11-20D14.4 RP11-318C24.1 GPR25 AC012354.8 SDHCP2 HMGN1P12 PSMC1P3 OR2B7P KLHL38 CREB3L1 HMGN2P7 AF186192.5 RP11-152F13.10 ENPP7P6 MRPL57P3 RP11-19G24.2 OR10A3 RP11-187C18.4 RP6-218J18.2 RP11-19N8.2 RP1-159A19.3
ERICH4 SPATA3 VN1R42P GRAMD4P8 HMGN1P3 SLC25A6P4 SERPINC1 RP5-875H3.2 BPIFA4P RP3-355L5.3 GAD2 EIF4EBP1P1 DMRTC2 SAPCD2P3 MARK2P6 RP11-321N4.5 ALLC RP11-114H7.1 RP11-178L8.4 SLC34A1 RPL26P30 RPS26P8 ECEL1P2 BCRP7 PLA2G2F
RP11-684B2.3 TMEM151B DGKZP1 RP11-485M7.1 KCNK7 PIP5K1P1 CTB-54O9.9 RP4-559A3.7 GDPD4 RAD51L3-RFFL RP11-927P21.4 MYL7 GLYATL3 AKAP8P1 EIF3LP3 XXBAC-B562F10.12 EIF4A1P7 RPS26P31 EIF3LP2 CFL1P2 EIF4BP6 ZNF676 RP11-77K12.1 RP5-1142J19.2 GNG13
GPS2P2 RP11-460I13.6 ASS1P12 ZNF296 SYT10 AC005559.3 KMT5AP1 RP11-1134I14.2 AC005777.3 TVP23CP2 RP11-235E17.5 LLNLR-304A6.2 BTN1A1 PLCZ1 SRP68P2 RPS26P15 UBQLN4P1 TRGV9 HSFY1 BCAS2P2 RP11-471L13.3 PVRIG2P SLC6A19 KIF4B CH507-42P11.2
SFTA3 RPL5P35 RP11-125F14.2 GS1-304P7.2 RPL29P11 PRSS3P4 RPS26P47 AMIGO3 DCLRE1CP1 AC096582.9 HMGN1P15 MTND5P15 PPP1R14A RP4-613B23.5 TFPT CTAG1B PAX1 FAM174C RP11-511H9.3 POM121B CBX8 CPLX1 NLRP10 DNAJB8 RP11-760D2.13
HEY2 RP11-479O9.3 GALR2 RP1-85D24.1 CTD-2224J9.8 RP11-307I2.1 MTCO3P11 TUBB8 NAT8 DPY19L2P5 RP11-2C24.5 TLX3 MAGEB6 HUS1B RP11-28B23.1 LRRC55 RPS15 TMEM89 ZNF777 RPRM CTAG1A MPRIPP1 RAP2CP1 RTN4RL1 CBFA2T3
PRAMEF19 SART1 TECRP1 AC002985.3 RTN4RL2 CHCHD6 CLDN24 C22orf42 FOXA1 RP4-612B18.3 RP11-603B24.2 CGB3 KCNG2 SNCG EIF5A RANP1 POLR2F CDCA8 ZNHIT6 CHIA IRX3 FSCN1 RTN4R CYP2A7 RP11-20I23.1
RP11-989E6.11 NHLH1 CANT1 IGLVIVOR22-2 CLTB ATP6V0C ZNF574 ARHGDIA TRIM26 IGHVII-44-2 CCDC172 CYP2A6 AC016629.7 GET3 SRP9P1 YBX1P1 EIF4A3 CTD-2550O8.5 RPS2P35 AC005077.14 NLRP2B RPIA RP11-460N20.4 TDRD10 HMGA1P2
CFAP144P1 RP5-862P8.3 AP000275.65 ZNF628 RP11-157F20.1 CACNB2 CELF3 ERF BYSL CTRL CDK4P1 MAP1LC3BP1 EQTN CTAG2 SPRY2 CCNP LRIT3 PHF23 MYL11 MYLK2 PRR13P5 KLF18 ANKRD26P1 DUSP8 RP11-80H5.5
DDX54 ZNF212 PES1 BNIP3P5 PLK5 LHB LATS2 HIC2 RAB5C AP2S1 TTLL11 ISL2 PRG2 DHRSX AC073150.6 ARL4D RP11-490H24.5 KRT8P15 SCAF4 TESK1 CHADL CCDC166 RP11-261C10.7 RP11-638I8.1 DOHH
AC129492.1 PYY KRT17P4 AC104057.1 RP1-179P9.3 PROSER2 RPS2P7 SIX1 CFAP184 RP13-672B3.2 PRPF3 RP11-119F19.4 COTL1 DRD4 RP11-667M19.4 CHRNE WBP1LP2 SF3A1 RP13-279N23.2 MSLNL TOX2 GSK3A PEX14 YBX1 SDF2L1
